fatty acid beta-oxidation using acyl-CoA dehydrogenase
Macaca mulatta, Gene Ontology annotations

A fatty acid beta-oxidation pathway in which the initial step of each oxidation cycle, which converts an acyl-CoA to a trans-2-enoyl-CoA, is catalyzed by acyl-CoA dehydrogenase; the electrons removed by oxidation pass through the respiratory chain to oxygen and leave H2O as the product. Fatty acid beta-oxidation begins with the addition of coenzyme A to a fatty acid, and ends when only two or three carbons remain (as acetyl-CoA or propionyl-CoA respectively).

Identifier: GO:0033539
Parent terms: is a fatty acid beta-oxidation
Aspect: biological process
Evidence codes: IBA biological aspect of ancestor; IEA electronic annotation

Genes annotated directly (4):
- ETFB (electron transfer flavoprotein subunit beta): involved in, IEA; IBA
- ETFDH (electron transfer flavoprotein dehydrogenase): involved in, IEA
- ACAD10 (acyl-CoA dehydrogenase family member 10): involved in, IBA
- ACADS (acyl-CoA dehydrogenase short chain): involved in, IEA; IBA

Genes annotated directly: involved in, IBA; IEA (5):
GCDH, ACAD11, ACADVL, ACADM, ETFA
